L-689,560
Homo sapiens, Probes & Drugs

Targets (11):
- GRIN2B (glutamate ionotropic receptor NMDA type subunit 2B): biochemical pActivity 8.4
- GRIN2C (glutamate ionotropic receptor NMDA type subunit 2C): biochemical pActivity 8.4
- CYP3A4 (cytochrome P450 family 3 subfamily A member 4): biochemical pActivity 4.6
- GRIN1 (glutamate ionotropic receptor NMDA type subunit 1): biochemical pActivity 8.4
- CYP2C19 (cytochrome P450 family 2 subfamily C member 19): biochemical pActivity 4.6
- GRIN2A (glutamate ionotropic receptor NMDA type subunit 2A): biochemical pActivity 8.4
- CYP1A2 (cytochrome P450 family 1 subfamily A member 2): biochemical pActivity 4.4
- CYP2D6 (cytochrome P450 family 2 subfamily D member 6 (gene/pseudogene)): biochemical pActivity 4.9
- GRIN3A (glutamate ionotropic receptor NMDA type subunit 3A): biochemical pActivity 8.4
- GRIN3B (glutamate ionotropic receptor NMDA type subunit 3B): biochemical pActivity 8.4
- GRIN2D (glutamate ionotropic receptor NMDA type subunit 2D): biochemical pActivity 8.4
